INTERMEDIATE FILAMENT
Homo sapiens, Enrichr library COMPARTMENTS Curated 2025

Set type: proteins located in a subcellular compartment
Resource: https://compartments.jensenlab.org/Search

Genes (72):
INA, KRT3, KRT31, BFSP1, KRT4, RTN2, KRT13, KRT1, RNF138, KRT9, KRT17, KRT82, DES, KRT85, KRT5, GPER1, UPP2, KRT72, KRT10, NES, SLC1A4, KRT16, HLA-DRB1, KRT78, KRT2,
CLIP1, VMAC, KRT7, KRT20, KRT15, KRT74, TLK2, KRT14, DLGAP2, BFSP2, KRT6B, VIM, KRT8, KRT71, SYNM, KRT6A, KRT81, PKP1, KRT76, EPPK1, LDLRAP1, PKP2, KRT6C, KRT80, NEFM,
KRT77, NEFH, KRT19, PRPH2, TCHP, KRT83, PNN, KRT75, CLDN11, KRT25, LMNTD2, KRT79, KRT18, KRT84, LMNA, KRT73, KRT36, GFAP, NEFL, KRT86, MICAL1, NCKIPSD
